Gene set: member
Species: Homo sapiens
Database: Harmonizome dataset GeneRIF Biological Term Annotations
Set type: biological term
Association: gene-biological term associations from literature-supported statements describing functions of genes
Measurement: association by literature curation

Genes (693):
HTT, RASSF2, TP73, ATF4, EPB42, MAK, HNF4A, SLC22A25, REL, CCDC134, POSTN, TP53, GRB2, NOP53, PTEN, DDHD2, GSTO1, KLHL3, DICER1, KIF11, PKD1, NR1H4, ATF7IP2, GFRA1, SLC12A3,
PFDN5, EZR, LAMA5, WNK3, AFF1, SLC26A4, MUC1, DIRAS3, IL11, ING4, GPN1, SPINK7, ZRANB3, ACAP1, CELF6, CD47, FBN1, U2AF2, SLC10A7, HBM, RTCB, SLC26A7, TPCN1, HACD2, CD74,
CCR7, ESR1, CEACAM1, NUAK1, TM4SF4, LDLR, WASL, MIR200C, SMAD7, OCA2, ASNS, AR, MTDH, KIF7, STH, BTLA, NOX1, TNFSF14, ERBB3, ABCB6, RPS8, CYP3A5, BAZ1B, APBA2, S100A11,
SOX3, MON2, SLC25A23, TLR2, BEST1, TOPORS, CSNK2A1, GOSR1, MAP3K8, SERPINB2, KLRK1, BCL2A1, SLC39A6, HEYL, STT3B, GLRX2, MAPK7, ANGPTL3, FOXA1, SCARB1, GLTP, BAX, TRPC7, CCNL2, CIDEC,
MX1, TRPC6, HIF1A, KLK6, KCNQ2, APOE, TRPV1, PPFIBP1, RGS6, TCEAL8, SLC8B1, JAG1, CASP1, RHOA, NBN, NFATC1, SPAG9, PMAIP1, NLRP6, ADGRE3, TAS2R38, BTN2A1, LEP, STMN3, ZFYVE21,
VHL, FGF1, FYN, SSC4D, STOML2, CREB1, RET, KSR2, MTMR2, SPINK9, EPHA2, NR5A2, PSMD7, PIWIL1, ANK2, LMAN1, NOTCH3, AFF4, TNFSF11, PAX3, RXRA, ERP29, WDR17, ID4, NDRG2,
MAPK1, IGFL1, RIC8B, A2ML1, PLIN5, TNFRSF1B, ATM, MRGPRD, BRD8, POU4F2, MSN, KCNQ1, CDC42SE2, RUVBL2, SEL1L, SHC3, ETV4, PDPK1, INF2, SCTR, PCNA, TGFB1, HIF3A, HVCN1, SCPEP1,
SEMA3F, BIRC5, NPHP3, TNFRSF10A, CHMP3, SMOC1, IPO9, FGFR3, CPAMD8, ETV1, PIR, MPZ, SURF4, CYTIP, FLOT1, ZNF436, BCAP31, ERI2, KLF17, NFIX, CCNO, CLCA1, RBL2, CHCHD7, FLG,
FKBPL, MTHFR, STOM, DDX3X, MIR106A, PLAUR, MOK, IHH, LIPG, CLEC4G, ACAP2, MYOZ3, ACOT13, TXNDC12, SLC39A4, LMTK2, CCDC6, RELL1, ZNF23, NR4A2, SOD1, CD27, MAP3K15, MAU2, ISL1,
DNASE2, CDKL3, MAP3K7, RELB, PARP1, KCNK18, FANCI, ZNF449, EPB41, LGALSL, PRC1, TES, PRAG1, ABCB4, SLC2A9, ERMAP, BMPR2, RAB8A, BCL2L12, BIRC2, SALL1, VWA2, IL24, C1QTNF5, TFG,
GALNTL6, SIAH1, IST1, KCNE4, CD80, ADRB2, SLC14A1, PPP2R2A, HTR3A, NUDT16, MICA, NODAL, SMAD4, L3HYPDH, ADGRE4P, TNFSF9, NFATC3, PLXNB1, ACSS2, NHERF4, RASSF5, UGCG, MTTP, TREML1, CHCHD1,
RSPO3, ENAH, STMN2, IRF1, MYCN, ASPRV1, BLM, PA2G4, STOML1, HOXA9, ABO, ACP5, DCP2, CTNND1, METAP1D, PTK2, KCNB1, DNAAF1, FAHD2A, FYB1, CD14, RELL2, BCL2L11, TFRC, CTNNB1,
DPYSL5, IL23A, ALDH1A1, SORD, A2M, ATF7IP, PLEKHM1, E2F4, TNFRSF11A, C2, SLC26A2, WTIP, CDH3, MIR429, DHRS1, CLEC1B, WASF3, TBX2, HINFP, RGS17, IFNA2, PAK5, PYHIN1, XIAP, SHC4,
MYO1C, STK25, MTERF2, APMAP, MAOA, MAPK8, TEAD4, CARD11, RB1, DRC2, TNF, NEK8, FERMT2, CD81, SP5, LPAR6, UGT2A2, MED12, ABHD6, WRN, ARHGEF10, CHUK, ABCF3, WNK1, DDIT3,
FARP2, XPO6, RDX, DRAM1, TRAF4, DNAJB6, STMN1, PGAM5, WNT4, TWF1, ANKS6, NFE2L2, TGIF1, PARN, COL1A1, LCTL, PLEKHG5, MMS19, SMG1, CCNQ, ARID1B, HCK, JUN, TTLL4, CENPA,
ANPEP, LATS2, MICU1, UNC5B, SLC2A1, FBXW10, FOXO3, PPIA, GBA1, STAT3, PHLDA2, LGALS3, TSHR, KIF5C, S100A1, FLOT2, RHOQ, NCOA7, NLRX1, KIRREL2, DHX35, MIR9-1, LRP8, PRPF3, IFNL3,
LRP1, ITCH, IRF4, CCL18, CFAP53, SIRT5, ZNF322, FOS, PAK4, CBX5, MASTL, MISO1, MIRLET7G, BCL2L13, PIWIL4, SSBP2, MAPK9, FHIT, ANGPTL8, UGT2A1, AKR1B10, PHF3, CHST10, ATF3, IL33,
PKP1, MBD1, TMED10, CDX2, ALDH1A3, MAPK15, HPGD, CCZ1, DUSP15, TCEAL2, PEA15, RAP2C, PRKG1, CTSK, KCNA5, SIRPG, SLAMF1, CAV1, CSRP3, KCNG3, CTSD, NEWENTRY, ABCB5, TRPV3, PLAC1,
IL10, HEBP2, LYNX1, SETDB1, MICB, F11, KCNN3, MC1R, LRRC8A, HSPA8, UGT2A3, IMPG2, ZNF418, RHOB, NXN, TPD52L2, CD1C, ROS1, TNFRSF14, ADI1, ZNHIT2, CD55, PAX8, MLLT3, LMNA,
TLR4, PPIL3, SERPINB13, IL33R, HTRA4, TFF1, TPP1, MMP9, HJURP, TRPV4, RNF2, MYH9, ABCA1, PSEN1, SIRT1, FMO3, CBX1, ABCG2, TPD52L1, LPXN, DNAJC10, ASPA, LPCAT4, TLR3, HDAC7,
TERT, STAT1, PRUNE2, SURF1, LMOD1, SKI, FRMD7, CEBPB, TBC1D9, SEMA4D, CARD8, DHRS9, RHOBTB3, CRYBG1, SCT, CDH1, CLEC4C, BPIFB1, PAX6, RAD9A, MYH7, GTF2IRD1, KIT, IMPG1, MIR126,
AKT1, CNTNAP2, CEMIP2, VSTM1, ADAM12, MRC1, TNFRSF13C, PLD1, ITGB1, FBXW7, ADIPOQ, AQP10, MAPK3, COL23A1, CCL27, FANCG, SLC41A1, HOXC13, TNFRSF10B, RORA, PRAME, ID3, PKD2, ELK1, NOVA1,
BAK1, PLAGL2, GADD45A, RAC1, TTLL2, KITLG, COL18A1, PDILT, HDAC6, RHAG, PCTP, GBP1, ENG, TNS4, GABRA1, RHOJ, RACK1, PTGS2, TBC1D4, AHCTF1, CRCP, BOK, CDH12, ZBTB7A, MERTK,
MYC, ATP7B, CYGB, PAK1, FRAS1, FBXO6, MAP3K5, MYOC, ACSL6, CREM, ABLIM3, TCEAL3, PES1, FPR2, MCL1, CD109, ARID3C, ST13P4, DLGAP4, SUB1, TYK2, TTLL3, TBX3, TNFSF10, SGPP2,
RIMKLB, SLC2A7, F8, TFCP2, FZD4, GALNT14, TNS3, RECQL5, INPP5D, EIF4E, TP63, MIR21, INHBA, PPM1K, CLN6, VEGFA, LGALS1, KIF1B, PHACTR3, PRDX6, F2R, RAB34, CTNND2, CASP2, RASL10B,
NDRG4, KARS1, IRAK4, SHH, PIK3CA, DCPS, TET2, BCL2L2, MAPK14, PGF, CSF1, FABP2, ELAVL4, PSPN, KHSRP, ANKS1A, TMX2, DDX59, ICAM4, FTO, AFM, RCC2, SPRED3, KIF4A, FLT1,
KDR, NCR1, BCO2, ERBB2, FAF1, IGFLR1, CSMD1, E2F3, KIF2C, PPP1R12A, ABCA10, EIF4A1, LTA, SLC22A9, SLC4A11, ID2, LATS1, RBM45, GC, NFKB1, MTM1, ACSM1, TXNDC5, RAPGEF6, PARP14,
HOXD10, SLC5A8, LOC643387, TNFRSF9, INVS, PLA2G6, ABCC8, SNCG, PROM1, RGMA, HRAS, MXRA8, HNF1B, MMP26, ARRB2, HLTF, TBX21, TNFRSF17
